Organism: Homo sapiens
Source: DGIdb

Targets (16):
- GABRA1 (gamma-aminobutyric acid type A receptor subunit alpha1): inverse agonist; ChEMBL
- GABRA2 (gamma-aminobutyric acid type A receptor subunit alpha2): inverse agonist; ChEMBL
- GABRA3 (gamma-aminobutyric acid type A receptor subunit alpha3): inverse agonist; ChEMBL
- GABRA4 (gamma-aminobutyric acid type A receptor subunit alpha4): inverse agonist; ChEMBL
- GABRA5 (gamma-aminobutyric acid type A receptor subunit alpha5): inverse agonist; ChEMBL
- GABRA6 (gamma-aminobutyric acid type A receptor subunit alpha6): inverse agonist; ChEMBL
- GABRB1 (gamma-aminobutyric acid type A receptor subunit beta1): inverse agonist; ChEMBL
- GABRB2 (gamma-aminobutyric acid type A receptor subunit beta2): inverse agonist; ChEMBL
- GABRB3 (gamma-aminobutyric acid type A receptor subunit beta3): inverse agonist; ChEMBL
- GABRD (gamma-aminobutyric acid type A receptor subunit delta): inverse agonist; ChEMBL
- GABRE (gamma-aminobutyric acid type A receptor subunit epsilon): inverse agonist; ChEMBL
- GABRG1 (gamma-aminobutyric acid type A receptor subunit gamma1): inverse agonist; ChEMBL
- GABRG2 (gamma-aminobutyric acid type A receptor subunit gamma2): inverse agonist; ChEMBL
- GABRG3 (gamma-aminobutyric acid type A receptor subunit gamma3): inverse agonist; ChEMBL
- GABRP (gamma-aminobutyric acid type A receptor subunit pi): inverse agonist; ChEMBL
- GABRQ (gamma-aminobutyric acid type A receptor subunit theta): inverse agonist; ChEMBL

Compound: RESEQUINIL
